CHSA0011
Homo sapiens, Harmonizome dataset COSMIC Cell Line Gene Mutation Profiles

cell line derived from -666 (Catalogue of Somatic Mutations In Cancer)

Set type: cell line
Association: gene-cell line associations by mutation of gene in cell line
Measurement: gene mutation by data aggregation

Genes (224):
ABCA2, ABCB11, ACTL8, ADAM28, ADAMTS18, ADAMTSL2, AGAP6, AGBL1, ALPK3, AMTN, ANXA13, AOC3, AQR, ARHGAP23, ARL6IP4, ATR, B3GALNT2, BANK1, BCAS1, BICD1, C1QL4, C4BPA, CA4, CACNB1, CARD10,
CBLN3, CCL4, CCSER2, CCT3, CD177, CENPV, CFAP70, CISH, CLCC1, CNOT1, COL22A1, COL2A1, COL7A1, COPS9, CTAG2, CTPS1, CTSL3P, CYB5D1, DDX24, DENND4C, DFFA, DFFB, DHX9, DMXL1, DNAH9,
DOCK10, DPP6, EIF4A2, EPB41L3, ERICH6, ETF1, FAM227A, FASN, FBLN2, FBXL20, FCHSD2, FLNC, FLOT1, FNIP2, GALNT3, GBGT1, GIGYF2, GOLGB1, GOT1L1, GPR18, GPR39, GRIK4, GSG1, GTF2IRD1, H3C1,
HIVEP1, HMGCL, HSPG2, IDH2, IFIT2, IL17RE, INF2, INPP5D, INS, INS-IGF2, ISLR, ITGB4, KDM5B, KIAA1614, KIF14, KLHDC7A, KMT2C, KRT17P1, KRT31, KRT6A, KRT75, LIG1, LMO7, LPO, LRRC63,
LTN1, MAP1S, MAP2K3, MAP3K1, MAPK3, MAPKBP1, MAST4, MBD4, MC3R, MGMT, MRPL36, MRPS27, MRPS31, MTERF3, MTFMT, MUC5AC, MUC5B, MYBBP1A, MYO18B, MYOCD, NANOGP1, NAV3, NBPF10, NCAPD3, NEB,
NEK6, NFIA, NOC2L, NPC1L1, NPSR1, OBSCN, OR10G2, OR1M1, OR2B6, OR2T3, OR2T34, OR5B17, PACS2, PGM2, PHC3, PIGQ, PKHD1, PLEKHO1, PLOD1, PLXNA1, POR, POTEJ, PPHLN1, PRSS54, PTEN,
PTGER3, PTPN7, PTPRU, RAB36, RALGDS, RAPGEF5, RASD2, RASGRP4, RBM38, RNASEH1, RNF208, RNF31, ROCK1, ROPN1B, RPL7L1, SELENOF, SF3B2, SFMBT1, SGO1, SIX2, SIX5, SLC20A2, SLC26A5, SLC35G5, SLC6A5,
SNX1, SOS2, SPEN, SPTB, SRGAP2, STAB2, STRA6, SYT1, TAB2, TARDBP, TBC1D17, TDRD9, TET1, TIAM1, TLN2, TMC1, TMEM225, TMEM242, TNFAIP8, TP73, TRPV2, TSLIG3C, TTC38, TTC6, UBAP1,
UBR1, UROC1, USP34, USP35, USP36, USP53, UXT, WDFY4, WFS1, WNK1, WSCD1, ZBTB10, ZC3H4, ZMAT1, ZNF107, ZNF230, ZNF252P, ZNF277, ZNF283, ZNF423, ZNF555, ZNF668, ZNF700, ZSWIM8
